Gene list: HP_ABNORMAL_CIRCULATING_ISOHEMAGGLUTININ_CONCENTRATION
Species: Homo sapiens
Database: MSigDB 2026.2.Hs, Human Phenotype Ontology
Description: Abnormal circulating isohemagglutinin concentration. An abnormal level of isohemagglutinin in the blood. An isohemagglutinin refers to the naturally occurring antibodies in the ABO blood group system (i.e., anti-A in a group B person, anti-B in a group A person, and anti-A, anti-B, and anti-A,B in a group O person). []
Exact source: HP:0410292

Members (13):
CD79A, CD19, ZAP70, IKBKG, RAG2, SLC35C1, ARHGEF1, MALT1, DCLRE1C, CR2, RAG1, TOP2B, PRKCD
